Organism: Homo sapiens
Source: ChEA3 tissue library, muscle
Content: genes co-expressed with the factor in samples of this tissue

Co-expressed genes (300):
ZNF324B, RP11-167N4.4, C2orf42, U91328.2, CH17-39B16.2, MEP1B, SDR42E2, RP11-453E17.4, AP001258.5, DDX11L16, YPEL5P3, RP11-339F13.2, AC015922.5, GSTA7P, ABHD17AP4, CHCHD3P3, SETP5, SETP7, SLC2A7, RP11-613M5.1, UGT1A9, C7orf33, SUMO1P4, HBZP1, RP11-638L3.4,
RNF126P1, ZNF658, XXBAC-B33L19.15, RP11-400G3.5, FCGR2A, ZXDA, KRT28, WDR38, HMGB3P2, TRBV30, RP11-435I10.5, TTC33, FASLG, ALDOB, AC092066.6, CXCL17, METTL15, RPL7P46, H4C16, RPS3AP33, RBM43P1, HNRNPCL4, ZNF671, RP11-644F5.15, CFAP210,
TBC1D23, RP11-795H16.2, CALR3, TM4SF4, CGA, AC004980.7, UGT1A10, MIA-RAB4B, C10orf62, RP11-468E2.6, RP11-290H9.2, HNRNPA3P11, AC003002.6, RP11-564P9.1, RP11-727F15.14, CSH1, IFITM5, SLU7, RP11-382N13.3, CTD-2006C1.10, SOX1, COG8, RFPL4AP6, CPA5, EEF1E1-BLOC1S5,
RP11-723O4.6, RP11-54D18.2, CH17-270A2.2, ZNF17, VSIG8, POU2F3, PGC, LRP2BP, PKD2L1, RP11-578F21.2, ZNF491, CTD-3105H18.16, APOF, RP11-54F2.1, COMMD3-BMI1, MRPL37P1, ZBED8, RAP2CP1, DBP, ZSCAN31, CREB3L3, GPR21, AC255093.1, HNRNPA1P15, HELQ,
RP11-540D14.8, SLFN14, CDC5L, NUDT12, PTCD2, PHB1P19, NMRK1, ZNF680, C20orf202, HMGB3P22, TRAT1, ZNF25, TRAF6, HPGDS, SPAG6, H2BC7, RP11-108O10.8, ZNF133, UBAP2, CLDND2, AC104389.1, HAUS6P3, ZNF586, PRG2, AC091492.2,
TRIM13, CTD-2561J22.3, ENPP7, AHSP, ANKRD66, ZNF79, SCUBE2, GPBP1L1, CTD-2207L17.1, AC004386.4, H2BC15, LIN37, RP11-96O20.4, ZFYVE9, GIN1, GRK1, CEP20, SEPTIN7P9, RP11-420K10.1, ABCB5, ADRB2, ZNF41, CTD-2158P22.1, RPS2P45, LNP1,
RP11-305B6.1, RP11-701H24.9, MFSD8, CRH, CARS2, PSG3, IGIP, ELL2P1, CTD-2006C1.13, ADAMTS7P1, HES7, RTL1, LPAR6, TRIM23, AMFR, H2BC6, H2BC18, PHOSPHO1, FKBP6, ACOX1, IBTK, GALK2, ZNF252P, FAM221B, ZNF181,
PMS2P7, NAA30, RUFY1, LRRC37A3, KRT17P1, ZNF197, ZGPAT, MS4A5, TRAPPC11, H2BC8, CYB5D2, GBA3, SAMD13, HLCS, POP4, RP11-446E24.4, HNRNPA1P12, CATSPERE, H2AC17, OMA1, NPM1P14, THAP9, CEP83, BPIFB9P, CLIP4,
ATG16L1, MRPS28, KCNA6, HECTD1, ZNF879, KLHL27, FAM185A, ZNF628, ZNF502, BCL2L13, CNOT4, EXOC4, CTC1, FASTKD4, H2AC12, HCFC2, ZC3H12C, MMP13, BTNL3, EMX2, SPATA31F1, RPL37AP1, TRIM32, SNX13, SUCLG2P2,
SKIC3, HEMGN, ZNF438, ENDOD1, H3C10, CTD-2554C21.1, CTD-2192J16.20, NEK10, H4C8, CROCC2, SLC25A46, CT55, CTD-2027I19.2, TTC23, DLX6, PDP1, ZNF540, ANGPTL8, TRIM45, UST, RELL1, SIX4, LRRC37A9P, ZNF566, DMP1,
KCNAB1, MLH1, ZFP3, SLC6A19, SPAST, TMEM107, PEX2, ZIC4, TULP1, ACSL5, CUL5, DPP8, FBXW7, MRPS30, KIAA0408, VPS8, SNHG33, NR3C1, ANKAR, SYNC, FAM76A, ZNF772, TOP3BP1, FBXL4, H3C6,
FSD2, ZNF565, SGCG, PDIK1L, SLC49A4, USO1, CCDC43, CDKAL1, ASPDH, CRNKL1, ASB18, APPL1, CNST, STRN3, ARHGEF33, TMC5, ZNF658B, WNT7A, EPM2A, UBR2, NXPE3, NEK8, BROX, FBXO34, KBTBD7

Transcription factor: ZNF132 (zinc finger protein 132)
